Organism: Xenopus tropicalis
Source: Gene Ontology annotations
Aspect: molecular function
Evidence codes: IBA biological aspect of ancestor; IEA electronic annotation

Genes annotated directly (1):
- fdft1 (farnesyl-diphosphate farnesyltransferase 1): enables, IEA

Genes annotated directly: enables, IEA; IBA (6):
- slc2a9 (solute carrier family 2 member 9)
- slc2a2 (solute carrier family 2 member 2)
- slc2a7 (solute carrier family 2 member 7)
- slc2a11 (solute carrier family 2 member 11)
- slc2a9l (solute carrier family 2, facilitated glucose transporter member 9 like)
- slc2a4 (solute carrier family 2 (facilitated glucose transporter), member 4)

Genes annotated directly: enables, IBA (8):
slc2a11.2 slc2a5 slc2a3 slc2a10 slc2a12 slc2a8 slc2a1 slc2a11l2

Further genes annotated to more specific terms (2):
slc45a1, slc5a2

GO term: D-glucose transmembrane transporter activity
Enables the transfer of the D-enantiomer of the hexose monosaccharide glucose from one side of a membrane to the other.
Identifier: GO:0055056
Parent terms: is a hexose transmembrane transporter activity
Child terms with annotated genes: D-glucose:proton symporter activity (1); D-glucose:sodium symporter activity (1)
